KRI1
Homo sapiens, Harmonizome dataset Pathway Commons Protein-Protein Interactions

KRI1 homolog (S. cerevisiae). This gene overlaps with the gene for cysteine endopeptidase AUT-like 4 in a head-to-tail orientation. [provided by RefSeq, Jul 2008] (NCBI Entrez Gene Database, 65095)

Link: http://www.ncbi.nlm.nih.gov/gene/65095
Set type: interacting protein
Association: protein-protein associations from low-throughput or high-throughput protein-protein interaction data
Measurement: association by data aggregation

Genes (362):
ABRAXAS2, ACACB, ACAD11, ACTB, ACTN1, ACTN3, ACTR3, AGL, AHDC1, AKAP9, ALYREF, ANAPC5, ANKFY1, ANKRD28, ANKRD44, AP2A1, APC, ARHGEF2, ARPC2, ASB2, ASCC3, ATG2A, ATXN2L, BARD1, BCLAF1,
BICD1, BMI1, BPTF, BRD8, BRWD1, CBX6, CBX8, CCAR1, CCDC106, CDC16, CDC5L, CEP135, CEP192, CEP350, CGN, CHAF1A, CHAMP1, CHM, CLASP2, CLCF1, CLNS1A, CNN1, COPB2, COPG2, CPSF6,
CPT1A, CSNK2A1, CSNK2B, CTNNB1, CTTN, CWC15, CWC27, DACT1, DCAF12L2, DDX27, DDX39A, DDX3X, DDX41, DDX50, DGKZ, DHX40, DIMT1, DLGAP4, DNAJB1, DNMT1, DNTTIP1, EDC4, EEF1A2, ELP4, ENTR1,
EP300, EPB41L5, EPS8, ERCC6L2, ESCO2, ESF1, ESR1, ESR2, FAF1, FAM120A, FAM193A, FBF1, FBL, FIP1L1, FLG, FLNA, FLNB, FLNC, FMR1, FTSJ3, G3BP1, GFAP, GIGYF1, GNB3, GNL2,
GNL3, GOLGA3, GOLGA4, GSN, GSPT1, GTF3C1, GTF3C4, GTF3C5, GTPBP4, GYS1, H1-10, H1-2, H1-4, H2AC19, H2AC4, H2BC1, H2BC3, H3-4, H4C6, HAT1, HCFC1, HCFC2, HEATR4, HECTD1, HLF,
HMGN5, HP1BP3, HR, HSPA6, HSPA8, HTATSF1, IFRD2, IGF2BP1, IGF2BP2, IGF2BP3, ILF2, ILF3, KATNAL2, KHDRBS1, KIF20B, KNL1, KRR1, LAD1, LARP1, LAS1L, LIG3, LIN28A, LONP1, LRRC1, LRRC59,
LTV1, LYAR, MAGED1, MED1, MED12, MED13, MED14, MED16, MED17, MED23, MED24, MED27, MED4, MIDEAS, MOV10, MRPL44, MRPL45, MRPS15, MRPS2, MRPS21, MRPS22, MRPS27, MRPS31, MRPS5, MRPS9,
MTA2, MTMR3, MYBBP1A, MYL6, MYLK2, MYO1C, MYO3B, NAT10, NBN, NBPF8, NCBP1, NCOA3, NCOR2, NEK4, NFATC4, NFIL3, NOA1, NOL6, NOP2, NOP56, NOTCH2, NPM1, NRF1, NRIP1, NUCLEOLIN,
NUFIP2, NUMA1, NUP188, NUP205, NUP214, NUP62, OGA, PABPC1, PABPC1L, PABPC3, PABPC5, PAXIP1, PBRM1, PCGF1, PCGF2, PCGF3, PCGF5, PCGF6, PDCD11, PELP1, PES1, PGAM2, PHC2, PIK3R4, PKP3,
PLEKHG1, PPAN, PPP1R3A, PPP1R9A, PPP1R9B, PPP6C, PPP6R1, PPP6R2, PRDX3, PRDX4, PREPL, PRKDC, PRKRA, PROSER2, PRPF31, PRPH, PRRC2C, PSMD1, PTCD3, PUM3, RACK1, RAD17, RAD21, RALY, RASSF8,
RBM10, RBM14, RBM25, RBM43, RBM47, RBMXL2, RCN2, RING1, RMDN3, RNF2, RPAP2, RPF2, RPL13AP3, RPL17, RPL18A, RPL23, RPL23A, RPL29, RPL32, RPL36, RPL36AL, RPL3L, RPL7, RPL7A, RPLP0,
RPS11, RPS13, RPS16, RPS18, RPS24, RPS25, RPS26, RPS27L, RPS3, RPS4X, RPS4Y1, RPS6, RPS7, RPS9, RRBP1, RRP12, RTCB, RTL9, SCML2, SCN1A, SEC16A, SERBP1, SETD2, SF3A1, SF3B3,
SH3GLB1, SH3GLB2, SHKBP1, SIN3A, SIPA1L2, SIRT7, SLC7A6, SMARCA5, SMARCC2, SMC1A, SMC3, SMN2, SMTN, SND1, SNX18, SPAG9, SPRR1B, SRSF2, SRSF5, SSB, SSR1, STAU1, SUMO2, SYNGAP1, TAF15,
TBK1, TBKBP1, TCOF1, TEX10, THOC6, TMA16, TMEM109, TOE1, TOGARAM1, TOPAZ1, TRIM24, TRIM41, TSR1, UBC, UBE2O, UBR1, UBR5, UIMC1, ULK2, USP10, UTP18, VIM, WDR18, WDR36, WDR62,
YBX1, YBX3, YTHDC2, YTHDF1, ZCCHC3, ZFR, ZMYM4, ZNF207, ZNF33A, ZNF33B, ZNF717, ZNRD2
